Curated gene-disease associations, DisGeNET
Organism: Homo sapiens

Tooth agenesis: LRP6
Toothache: NPY1R
Torre-Muir syndrome: MLH1, MSH2, MSH6
Torsades de Pointes: KCNH2, SCN5A, CYP3A4
Torticollis: DRD5
Torticollis, Intermittent: DRD5
Torticollis, Psychogenic: DRD5
Total Anomalous Pulmonary Venous Return 1: ANKRD1
Total Hexosaminidase Deficiency: HEXB
Total Hypotrichosis, Mari type: LIPH
Total Respiratory System Resistance: ROR2
Townes syndrome: SALL1, DACT1
Toxic effect of carbon tetrachloride: GFER, LTF
Toxic effect of heavy metal: KDM3B
Tracheoesophageal Fistula: PCSK5
Transaldolase Deficiency: TALDO1
Transcobalamin II deficiency: TCN2
Transient Myeloproliferative Disorder of Down Syndrome: GATA1
Transient Situational Disturbance: HDAC5
Transient Tic Disorder: DRD4, SLC6A3
Transient bullous dermolysis of the newborn: COL7A1
Transient hypertension of pregnancy: HP, NOS3
Transient hypothyroxinaemia of prematurity: DUOX2, DUOXA2
Transient neonatal hyperparathyroidism: TRPV6
Transposition of Great Vessels: CFC1, GDF1
Transposition of the Great Arteries, Dextro-Looped 1: MED13L
Transthyretin related familial amyloid cardiomyopathy: TTR
Treatment-resistant schizophrenia: NOTCH4
Triangular tongue: LIMS2
Tricho-dento-osseous syndrome (disorder): DLX3
Tricho-thiodystrophy disorder: MPLKIP
Trichohepatoenteric Syndrome: TTC37, SKIV2L
Trichomegaly: FGF5
Trichorhinophalangeal Syndrome, Type III: TRPS1
Trichorhinophalangeal dysplasia type I: TRPS1
Trichorrhexis nodosa syndrome: MPLKIP
Trichothiodystrophy, Nonphotosensitive 1: MPLKIP
Trichotillomania: SLITRK1, HOXB8
Trifunctional Protein Deficiency With Myopathy And Neuropathy: HADHA, HADHB
Trifunctional Protein Deficiency, Type 2: HADHA, HADHB
